Gene list: MLN
Species: Homo sapiens
Database: Harmonizome dataset Guide to Pharmacology Protein Ligands of Receptors
Description: motilin. This gene encodes a small peptide hormone that is secreted by cells of the small intestine to regulate gastrointestinal contractions and motility. Proteolytic processing of the secreted protein produces the mature peptide and a byproduct referred to as motilin-associated peptide (MAP). Three transcript variants encoding different preproprotein isoforms but the same mature peptide have been found for this gene. [provided by RefSeq, May 2010] (NCBI Entrez Gene Database, 4295)
Link: http://www.guidetopharmacology.org/GRAC/LigandDisplayForward?ligandId=4295
Set type: ligand (protein)
Association: receptor-ligand (protein) associations by expert curation
Measurement: association by literature curation

Genes (1):
- MLNR (motilin receptor)
